# Abnormal Middle Ear Morphology MP:0000049

Organism: Mus musculus
Source: Enrichr library MGI Mammalian Phenotype Level 4 2024
Set type: genes associated with a phenotype
Resource: http://www.informatics.jax.org/

Genes (27):
Nog, Chrd, Pax8, Naglu, Lmna, Muc5b, MORC2, Fgfr1, Tnfrsf11b, Tbx1, Rpl38, Nkx3-2, Six1, Foxi3, Hspg2, Tshz1, Edn1, Dlx5, Sh3pxd2b, Gsc, Tgif1, Enpp1, E2f4, Hoxa1, Scube3,
Sall4, Prkra
